autosomal dominant intellectual developmental disorder 65
Homo sapiens, Rat Genome Database disease ontology annotations

An autosomal dominant intellectual developmental disorder characterized by delayed motor and speech acquisition, variably impaired intellectual development, and behavioral abnormalities that has material basis in heterozygous mutation in the KDM4B gene on chromosome 19p13.

Identifier: DOID:0061038
Synonyms: autosomal dominant mental retardation 65; MRD65
Parent terms: is a autosomal dominant intellectual developmental disorder
Evidence codes: IAGP association of genotype and phenotype

Genes annotated directly (2):
- OCRL (OCRL inositol polyphosphate-5-phosphatase): IAGP from ClinVar PMID:29758562
- KDM4B (lysine demethylase 4B): IAGP from ClinVar; IAGP from OMIM; IAGP from ClinVar PMID:25741868; 2 more
